Organism: Homo sapiens
Source: Harmonizome dataset PFOCR Pathway Figure Associations 2023
Set type: pathway

Genes (7):
EGFR, PPM1A, SMAD2, SMAD3, SMAD4, SRC, TGFB1

Gene list: PMC2963177__F2
Integration of non-SMAD and SMAD signaling in TGFB1-induced plasminogen activator inhibitor type-1 gene expression in vascular smooth muscle cells (Pathway Figure Optical Character Recognition, )
Study: PMC2963177
Link: https://pfocr.wikipathways.org/figures/PMC2963177__F2.html
